Organism: Homo sapiens
Source: Harmonizome dataset Pathway Commons Protein-Protein Interactions
Set type: interacting protein
Association: protein-protein associations from low-throughput or high-throughput protein-protein interaction data
Measurement: association by data aggregation

Genes (64):
ARMC6, ATP2A3, ATXN10, BAG6, BLOC1S2, CDK2, CEP135, COPS2, COPS3, COPS4, COXFA4, DTNBP1, EBLN2, EPPK1, GCH1, GEMIN4, GET4, GNL3, GPS1, H2BC13, HAUS1, KBTBD6, LRPPRC, LYZ, MARS1,
MCM3, MSH2, MTHFD1, MTHFD1L, MYH11, MYO1C, NUDC, OBI1, OGT, OSBPL10, OSBPL11, OSBPL9, PCBP1, PDHB, PFDN1, PFDN2, PFDN6, PHYH, PPL, PSMB1, PSMD2, PSMD3, RD3L, RPS11, RTF2,
SLC25A22, SMAP1, SMC3, SPRR2A, SSR3, SSR4, STIP1, TRIM28, TTN, UBC, UNC45A, VAPA, VAPB, VCP

Gene set: WRAP73
WD repeat containing, antisense to TP73. This gene encodes a member of the WD repeat protein family. WD repeats are minimally conserved regions of approximately 40 amino acids typically bracketed by gly-his and trp-asp (GH-WD), which may facilitate formation of heterotrimeric or multiprotein complexes. Members of this family are involved in a variety of cellular processes, including cell cycle progression, signal transduction, apoptosis, and gene regulation. Studies of the related mouse protein suggest that the encoded protein may play a role in the process of ossification. [provided by RefSeq, Mar 2009] (NCBI Entrez Gene Database, 49856)
Link: http://www.ncbi.nlm.nih.gov/gene/49856
